CD99L2 (Homo sapiens): relations recorded in curated interaction databases

CD99L2 interacts with ARX (IntAct/BioGRID) [PMID 26496610]; ATM (IntAct/BioGRID) [PMID 26496610]; C1orf35 (BioGRID) [PMID 33961781]; CAPN1 (IntAct/BioGRID) [PMID 28514442, 33961781]; CDCA5 (IntAct/BioGRID) [PMID 26496610]; CEP170P1 (IntAct/BioGRID) [PMID 26496610]; CFTR (IntAct) [PMID 36012204]; CREB3L1 (BioGRID) [PMID 26871637]; DNAJC11 (IntAct/BioGRID) [PMID 26496610]; FAN1 (IntAct/BioGRID) [PMID 26496610]; GRM4 (BioGRID) [PMID 33961781]; H2AC20 (BioGRID) [PMID 33961781]; HNRNPH1 (BioGRID) [PMID 26760575]; ISG15 (BioGRID) [PMID 34599178]; KCNK3 (IntAct) [PMID 36012204]; KIF21A (IntAct/BioGRID) [PMID 26496610]; KIF2A (IntAct/BioGRID) [PMID 26496610]; KLC3 (IntAct/BioGRID) [PMID 26496610]; LLGL2 (IntAct/BioGRID) [PMID 26496610]; LRRC15 (BioGRID) [PMID 33961781]; MAPT (IntAct) [PMID 35063084]; MKNK2 (IntAct/BioGRID) [PMID 26496610]; POLK (IntAct/BioGRID) [PMID 26496610]; PRNP (IntAct/BioGRID) [PMID 29791485]; RAB2A (BioGRID) [PMID 34079125].
CD99L2 interacts with RAB35 (BioGRID) [PMID 34079125]; RIGI (BioGRID) [PMID 32513696]; SGTA (IntAct/BioGRID) [PMID 26871637, 32296183]; SGTB (IntAct/BioGRID) [PMID 32296183]; SLC30A2 (BioGRID) [PMID 26871637]; SLC30A8 (IntAct/BioGRID) [PMID 32296183]; TMBIM6 (IntAct/BioGRID) [PMID 32296183]; TMEM216 (IntAct/BioGRID) [PMID 26638075]; TRAM1L1 (IntAct/BioGRID) [PMID 32296183]; TSPAN33 (BioGRID) [PMID 33961781]; UBQLN1 (IntAct/BioGRID) [PMID 25416956, 26871637]; UBQLN2 (IntAct/BioGRID) [PMID 32296183]; VPS26A (IntAct/BioGRID) [PMID 26496610].